Gene set: Pancreatic A cell - Pancreas
Species: Homo sapiens
Database: Enrichr library HuBMAP ASCTplusB augmented 2022
Set type: marker genes of a cell type
Resource: https://hubmapconsortium.github.io/ccf-asct-reporter/

Genes (105):
- A1CF (APOBEC1 complementation factor)
- ABCC8 (ATP binding cassette subfamily C member 8)
- ACTL6B (actin like 6B)
- ARX (aristaless related homeobox)
- BEND5 (BEN domain containing 5)
- BEX1 (brain expressed X-linked 1)
- CACNA1B (calcium voltage-gated channel subunit alpha1 B)
- CACNA2D2 (calcium voltage-gated channel auxiliary subunit alpha2delta 2)
- CACNB2 (calcium voltage-gated channel auxiliary subunit beta 2)
- CADPS (calcium dependent secretion activator)
- CASR (calcium sensing receptor)
- CDH22 (cadherin 22)
- CELF3 (CUGBP Elav-like family member 3)
- CELF4 (CUGBP Elav-like family member 4)
- CFC1 (cryptic, EGF-CFC family member 1)
- CHGA (chromogranin A)
- CHL1 (cell adhesion molecule L1 like)
- CHRNB2 (cholinergic receptor nicotinic beta 2 subunit)
- CPLX2 (complexin 2)
- CRYBA2 (crystallin beta A2)
- CTNND2 (catenin delta 2)
- DLK1 (delta like non-canonical Notch ligand 1)
- DPP6 (dipeptidyl peptidase like 6)
- DUSP26 (dual specificity phosphatase 26)
- EDN3 (endothelin 3)
- ELAPOR1 (endosome-lysosome associated apoptosis and autophagy regulator 1)
- ELAVL4 (ELAV like RNA binding protein 4)
- ENPP2 (ectonucleotide pyrophosphatase/phosphodiesterase 2)
- G6PC2 (glucose-6-phosphatase catalytic subunit 2)
- GAD2 (glutamate decarboxylase 2)
- GC (GC vitamin D binding protein)
- GCG (glucagon)
- GJD2 (gap junction protein delta 2)
- GRIA2 (glutamate ionotropic receptor AMPA type subunit 2)
- GRIA3 (glutamate ionotropic receptor AMPA type subunit 3)
- GRIA4 (glutamate ionotropic receptor AMPA type subunit 4)
- HEPACAM2 (HEPACAM family member 2)
- HLF (HLF transcription factor, PAR bZIP family member)
- HMGCLL1 (3-hydroxy-3-methylglutaryl-CoA lyase like 1)
- INS (insulin)
- INSM1 (INSM transcriptional repressor 1)
- IQSEC3 (IQ motif and Sec7 domain ArfGEF 3)
- KCNA5 (potassium voltage-gated channel subfamily A member 5)
- KCNH6 (potassium voltage-gated channel subfamily H member 6)
- KCNJ6 (potassium inwardly rectifying channel subfamily J member 6)
- KCNK16 (potassium two pore domain channel subfamily K member 16)
- KCNK17 (potassium two pore domain channel subfamily K member 17)
- KCNMB2 (potassium calcium-activated channel subfamily M regulatory beta subunit 2)
- LHFPL4 (LHFPL tetraspan subfamily member 4)
- MAGEL2 (MAGE family member L2)
- MAPK4 (mitogen-activated protein kinase 4)
- MLXIPL (MLX interacting protein like)
- MYO3A (myosin IIIA)
- MYT1L (myelin transcription factor 1 like)
- NEUROD1 (neuronal differentiation 1)
- NEXMIF (neurite extension and migration factor)
- NKX2-2 (NK2 homeobox 2)
- NOL4 (nucleolar protein 4)
- NPTX2 (neuronal pentraxin 2)
- NRXN1 (neurexin 1)
- PAK3 (p21 (RAC1) activated kinase 3)
- PCDH17 (protocadherin 17)
- PCSK1 (proprotein convertase subtilisin/kexin type 1)
- PCSK2 (proprotein convertase subtilisin/kexin type 2)
- PDZRN3 (PDZ domain containing ring finger 3)
- PEG3 (paternally expressed 3)
- PGR (progesterone receptor)
- PHYHIPL (phytanoyl-CoA 2-hydroxylase interacting protein like)
- PLPPR4 (phospholipid phosphatase related 4)
- PPP1R1A (protein phosphatase 1 regulatory inhibitor subunit 1A)
- PTPRN (protein tyrosine phosphatase receptor type N)
- PTPRT (protein tyrosine phosphatase receptor type T)
- RAB3C (RAB3C, member RAS oncogene family)
- RAI2 (retinoic acid induced 2)
- RCAN2 (regulator of calcineurin 2)
- RFX6 (regulatory factor X6)
- RUNDC3A (RUN domain containing 3A)
- RUNX1T1 (RUNX1 partner transcriptional co-repressor 1)
- RXRG (retinoid X receptor gamma)
- SCG3 (secretogranin III)
- SCGN (secretagogin, EF-hand calcium binding protein)
- SEMA6D (semaphorin 6D)
- SERTAD4BP (SERTA domain containing 4B, pseudogene)
- SEZ6L (seizure related 6 homolog like)
- SHISAL2B (shisa like 2B)
- SIM1 (SIM bHLH transcription factor 1)
- SLC30A8 (solute carrier family 30 member 8)
- SLC8A2 (solute carrier family 8 member A2)
- SLC8A3 (solute carrier family 8 member A3)
- SNAP91 (synaptosome associated protein 91)
- SST (somatostatin)
- SSTR2 (somatostatin receptor 2)
- ST18 (ST18 C2H2C-type zinc finger transcription factor)
- ST8SIA3 (ST8 alpha-N-acetyl-neuraminide alpha-2,8-sialyltransferase 3)
- STMN2 (stathmin 2)
- SYP (synaptophysin)
- SYT4 (synaptotagmin 4)
- TMEM132D (transmembrane protein 132D)
- TTR (transthyretin)
- UBE2QL1 (ubiquitin conjugating enzyme E2 QL1)
- UCHL1 (ubiquitin C-terminal hydrolase L1)
- UCN3 (urocortin 3)
- UNC79 (unc-79 subunit of NALCN channel complex)
- VWA5B2 (von Willebrand factor A domain containing 5B2)
- XKR4 (XK related 4)
